Structure: ABaraaaap
Species: Caenorhabditis elegans
Database: WormBase anatomy annotations
Description: embryonic cell
Identifier: WBbt:0006311
Parent terms: is a embryonic cell

Genes expressed here (8):
- egl-18 (Putative transcription factor egl-18): WBPaper00004833
- elt-6 (Transcription factor elt-6): WBPaper00004833
- hcp-3 (Histone H3-like centromeric protein hcp-3): uncertain, WBPaper00005281
- hlh-2 (Helix-loop-helix protein hlh-2): WBPaper00002826
- nhr-2 (Nuclear hormone receptor family member nhr-2): uncertain, WBPaper00002779
- pes-1 (Forkhead box protein pes-1): WBPaper00001926
- pha-4 (Defective pharyngeal development protein 4): WBPaper00040986; WBPaper00031983
- ref-1 (Regulator of fusion ref-1): WBPaper00027000

Genes expressed here: WBPaper00040986 (20):
attf-4 myrf-2 egl-27 zip-8 isw-1 dsl-1 fkh-4 lsy-27 sup-37 lin-26 C25D7.10 eor-1 C50F7.5 die-1 dhhc-10 cdc-5L R144.3 eef-1A.1 ceh-21 ceh-41
